# transposable element silencing

Organism: Xenopus tropicalis
Source: Gene Ontology annotations
Aspect: biological process
Evidence codes: IBA biological aspect of ancestor

Any process that decreases the frequency, rate or extent of transposable element expression. Includes both DNA transposons and retrotransposons.

Genes annotated directly (1):
- btbd18 (BTB domain containing 18): involved in, IBA

Further genes annotated to more specific terms (3):
- tdrd5 (tudor domain containing 5)
- piwil2 (piwi-like RNA-mediated gene silencing 2)
- setdb1 (SET domain bifurcated 1)

Identifier: GO:0010526
Synonyms: negative regulation of transposition, RNA-mediated
Parent terms: is a negative regulation of gene expression
Regulates: negatively regulates retrotransposition
Child terms with annotated genes: transposable element silencing by heterochromatin formation (3)
